Organism: Caenorhabditis elegans
Source: WormBase anatomy annotations

Genes expressed here (10):
- ace-1 (Acetylcholinesterase 1): WBPaper00003620
- arrd-15 (Arrestin C-terminal-like domain-containing protein;Arrestin domain-containing protein 15): WBPaper00002318
- dhrr-1 (G_PROTEIN_RECEP_F2_4 domain-containing protein): WBPaper00002318
- egl-15 (Myoblast growth factor receptor egl-15;receptor protein-tyrosine kinase): WBPaper00005080
- F44B9.2 (uncharacterized protein): WBPaper00005281
- fbxl-4 (F-box domain-containing protein): WBPaper00005281
- gly-18 (GLYcosylation related): WBPaper00005030
- lido-8 (LIn-8 Domain containing): uncertain, WBPaper00027104
- nud-2 (Protein nud-2): uncertain, WBPaper00005281
- unc-53 (Adapter protein unc-53;Calponin-homology (CH) domain-containing protein): WBPaper00005353

Genes expressed here: WBPaper00027104 (7):
rev-1, npr-16, M60.6, dhs-5, cdh-4, rbc-1, ergi-3

Structure: vm1
Vulval muscle 1
Identifier: WBbt:0004853
Parent terms: is a vulval muscle, type 1
